Organism: Homo sapiens
Source: ChEA3, Enrichr query co-occurrence library
Content: the 300 genes that most often appear with the factor in gene lists submitted for enrichment analysis

Co-occurring genes (297):
PTP4A3, EGR1, CACNA1A, NCOA3, MAFB, BHLHE40, ATF3, FZD9, CELSR1, FOS, POU3F1, CDKN1C, HHAT, EFNA2, CHD6, CASZ1, EGR3, JUNB, NGFR, CDKN1A, GADD45B, SOCS3, EGR2, RASD1, HIC1,
GDF15, JUN, NPPC, NRARP, NPTX2, NR4A1, FGFR3, LOXL2, OSER1, LMX1B, CEBPA, PXDN, HOOK2, CBX4, NPTX1, ID3, NOL3, KLF4, MELTF, EPAS1, NFIX, ID1, DDIT4, ANK1, FSCN1,
LPAR1, INSM1, CADM1, MNX1, ITM2C, HOOK1, TINAGL1, LFNG, MYC, SMIM29, RGS16, PAX6, MN1, GATD3, DUSP12, GADD45G, CRLF1, RTN4RL1, DLX3, IER3, NR4A2, MLXIPL, FOXC1, PLPPR3, NR5A1,
AURKB, EPHB3, PDHX, CXCL10, TBX1, DLX2, FOSB, CACNA1H, GATA3, ZFPM1, ONECUT2, FOXO6, VGF, IRX3, GNG4, SOCS1, TNS1, ID2, SIX2, SOX18, PLEC, FADS1, FOXQ1, FAM222A, GATA2,
ID4, NEURL1, ABLIM2, VEGFA, BCL11B, KCNC3, ATOH8, EGLN3, PITX1, NFATC1, NR4A3, CKB, IER5, LHX2, SNAI1, WNT4, TMOD1, CAMK2B, TBX2, HSPB1, WNT7B, BTG2, CITED4, SCRT1, WNT9A,
NRXN2, CEBPB, TENT5C, KLF2, MAF, SMAD6, EEF1A2, IER5L, HEY1, RRAGD, LRIG1, TESC, CREB3L1, CDK5R2, DLL4, PITX2, BCL6, ZFP36L1, NR2F2, TFAP2C, JUND, TPPP, LMO2, UNC5B, HOXC13,
RAP1GAP, CEBPD, CBFA2T3, ONECUT1, APEX1, C1QL1, ZIC2, MRTFA, HRK, FZD7, ESPN, MLF2, DUSP4, COL1A1, KCNMA1, NOTUM, NES, GPRIN1, TXNIP, MYCN, FBXL16, MEIS2, SORCS2, MSX1, ZFHX3,
ADGRB1, GBX2, EPHX1, FOXC2, PLAGL1, OBSCN, VSIG2, SGK3, CADPS2, PPP1R1B, POU4F1, PCDH1, FOSL1, LRRC10B, PLXND1, KCNH4, PRDM1, NCOR2, SYNM, SOX9, COL2A1, GPR153, REXO2, IRS2, MSX2,
LONP1, IGFBP5, INHBB, TGFBR3, ADRA2C, BHLHE41, NDRG1, PAX2, SLC30A3, TBX3, ADM, RHBDL3, GRM4, PTPRU, MYH7B, NEFH, CXCR4, GLI2, NEUROD1, CUX1, WNT11, IGFBP3, SPHK1, PPP1R1A, ADRA2A,
HS6ST1, FOSL2, STC2, SOX8, TFAP2A, RARA, IGF2, SCARF2, KAZALD1, PLXNA2, RXRG, DLGAP3, EFNB2, MT2A, ATP2A3, HSPA1B, AHNAK, POU3F3, CDH4, CDH22, KLF13, DLEC1, TRPM2, SERPINB8, NFATC2,
ABCA1, EBF3, KIF26A, CRIP2, KLF5, KLF10, BMP7, PDGFA, EOMES, SIX1, SYT7, BAIAP2, FOXO1, ZFP36, TUBB3, PRDM16, LHFPL3, NRN1, SHISA2, ARL4C, CXXC5, TIMP2, GSE1, SGK1, MAPT,
DLK1, MTSS1, POLR2D, TNRC18, KLF15, FGFR1, FST, FBXO32, EPPK1, SIM2, OTULINL, COL5A1, CHRM4, TRIB3, SLC6A2, SOCS2, ABCD1, BARX1, CLU, CYP1B1, GATA6, EGR4

Transcription factor: MAFA (MAF bZIP transcription factor A)
